Lesch-Nyhan syndrome
Drosophila melanogaster, Alliance of Genome Resources disease annotations

A purine-pyrimidine metabolic disorder characterized by mental retardation, spastic cerebral palsy, choreoathetosis, uric acid urinary stones, and self-destructive biting of fingers and lips that has material basis in mutation in the HPRT1 gene on chromosome Xq26.

Identifier: DOID:1919
Synonyms: choreoathetosis self mutilation hyperuricemia syndrome; choreoathetosis self mutilation syndrome; choreoathetosis self-mutilation syndromes; complete HGPRT deficiency disease; complete HPRT deficiencies; complete HPRT deficiency
Parent terms: is a X-linked recessive disease; is a syndrome; is a purine-pyrimidine metabolic disorder; is a Metabolic Brain Diseases, Inborn; is a X-Linked Intellectual Developmental Disorders
Evidence codes: IEA electronic annotation

Associated genes (2):
- ry (rosy): implicated via orthology, IEA based on XDH (Hsa)
- Aprt (Adenine phosphoribosyltransferase): implicated, CEA (P{KK108921}unspecified) PMID:38700995; CEA (Df(3L)ED4284|Aprt<5>) PMID:38700995; CEA (Aprt<5>|Df(3L)BSC365) PMID:38700995; 1 more
